UBQLN1
Homo sapiens, miEAA, NPInter mature

microRNAs (171):
hsa-miR-100-5p, hsa-miR-101-3p, hsa-miR-105-3p, hsa-miR-106a-3p, hsa-miR-106b-3p, hsa-miR-10b-3p, hsa-miR-1183, hsa-miR-1231, hsa-miR-1251-5p, hsa-miR-1257, hsa-miR-126-3p, hsa-miR-1276, hsa-miR-1279, hsa-miR-129-1-3p, hsa-miR-129-2-3p, hsa-miR-129-5p, hsa-miR-1299, hsa-miR-1303, hsa-miR-1305, hsa-miR-130a-3p, hsa-miR-130b-3p, hsa-miR-132-3p, hsa-miR-1324, hsa-miR-135b-5p, hsa-miR-139-3p,
hsa-miR-140-3p, hsa-miR-142-3p, hsa-miR-144-3p, hsa-miR-146a-3p, hsa-miR-146b-5p, hsa-miR-149-3p, hsa-miR-152-3p, hsa-miR-154-3p, hsa-miR-15b-5p, hsa-miR-16-1-3p, hsa-miR-186-3p, hsa-miR-188-3p, hsa-miR-18a-3p, hsa-miR-18b-5p, hsa-miR-193b-3p, hsa-miR-194-5p, hsa-miR-195-3p, hsa-miR-199a-3p, hsa-miR-199b-3p, hsa-miR-19b-1-5p, hsa-miR-200a-3p, hsa-miR-200b-3p, hsa-miR-200b-5p, hsa-miR-200c-3p, hsa-miR-202-3p,
hsa-miR-203a-3p, hsa-miR-205-3p, hsa-miR-20b-3p, hsa-miR-212-3p, hsa-miR-212-5p, hsa-miR-214-3p, hsa-miR-216a-3p, hsa-miR-219a-1-3p, hsa-miR-219a-2-3p, hsa-miR-2278, hsa-miR-23a-3p, hsa-miR-23b-3p, hsa-miR-23c, hsa-miR-296-3p, hsa-miR-301a-3p, hsa-miR-301b-3p, hsa-miR-3065-3p, hsa-miR-3120-3p, hsa-miR-3129-5p, hsa-miR-3145-3p, hsa-miR-3159, hsa-miR-3167, hsa-miR-320a-3p, hsa-miR-320b, hsa-miR-320c,
hsa-miR-320d, hsa-miR-330-3p, hsa-miR-331-3p, hsa-miR-335-3p, hsa-miR-337-3p, hsa-miR-338-3p, hsa-miR-339-5p, hsa-miR-33a-3p, hsa-miR-33b-3p, hsa-miR-340-5p, hsa-miR-342-3p, hsa-miR-34a-3p, hsa-miR-3666, hsa-miR-3681-3p, hsa-miR-370-3p, hsa-miR-373-3p, hsa-miR-374a-3p, hsa-miR-374c-5p, hsa-miR-375-3p, hsa-miR-382-5p, hsa-miR-409-3p, hsa-miR-410-3p, hsa-miR-424-5p, hsa-miR-425-3p, hsa-miR-425-5p,
hsa-miR-4255, hsa-miR-4280, hsa-miR-4288, hsa-miR-429, hsa-miR-4295, hsa-miR-4311, hsa-miR-4325, hsa-miR-4326, hsa-miR-4329, hsa-miR-4429, hsa-miR-448, hsa-miR-451a, hsa-miR-452-3p, hsa-miR-454-3p, hsa-miR-4644, hsa-miR-4735-5p, hsa-miR-487a-3p, hsa-miR-488-3p, hsa-miR-489-3p, hsa-miR-490-3p, hsa-miR-491-3p, hsa-miR-494-3p, hsa-miR-495-3p, hsa-miR-498-5p, hsa-miR-501-3p,
hsa-miR-502-3p, hsa-miR-518d-3p, hsa-miR-518e-3p, hsa-miR-518f-3p, hsa-miR-519a-3p, hsa-miR-519b-3p, hsa-miR-519c-3p, hsa-miR-519d-3p, hsa-miR-520c-3p, hsa-miR-522-3p, hsa-miR-523-3p, hsa-miR-526a-5p, hsa-miR-526b-3p, hsa-miR-539-5p, hsa-miR-543, hsa-miR-548m, hsa-miR-548v, hsa-miR-5590-3p, hsa-miR-561-3p, hsa-miR-5688, hsa-miR-582-3p, hsa-miR-583, hsa-miR-584-5p, hsa-miR-590-3p, hsa-miR-595,
hsa-miR-599, hsa-miR-607, hsa-miR-616-3p, hsa-miR-622, hsa-miR-629-3p, hsa-miR-632, hsa-miR-654-3p, hsa-miR-655-3p, hsa-miR-657, hsa-miR-665, hsa-miR-6835-3p, hsa-miR-6893-3p, hsa-miR-7-1-3p, hsa-miR-7153-5p, hsa-miR-761, hsa-miR-770-5p, hsa-miR-876-5p, hsa-miR-888-3p, hsa-miR-9-3p, hsa-miR-93-3p, hsa-miR-940
